Organism: Homo sapiens
Source: Harmonizome dataset DGIdb Drug Targets 2026
Set type: drug
Association: protein-drug associations by data aggregation and curation
Measurement: association by data aggregation

Genes (22):
PPT1, UGT2B15, AQP4, HLA-C, SCN1A, HLA-DQB1, SCN2A, CACNA1H, HLA-DRB1, SCN11A, SCN7A, SCN3A, SCN4A, SCN8A, SCN10A, SCN9A, SCN5A, CYP2C9, CYP2C19, CYP1A2, CYP2D6, CYP3A4

Gene list: LAMOTRIGINE
A member of the class of 1,2,4-triazines in which the triazene skeleton is substituted by amino groups at positions 3 and 5, and by a 2,3-dichlorophenyl group at position 6. (Chemical Entities of Biological Interest Ontology, CHEBI_6367)
Link: https://dgidb.org/results?searchType=drug&searchTerms=LAMOTRIGINE
